Organism: Homo sapiens
Source: Harmonizome dataset Pathway Commons Protein-Protein Interactions
Set type: interacting protein
Association: protein-protein associations from low-throughput or high-throughput protein-protein interaction data
Measurement: association by data aggregation

Genes (43):
PARP1 CYP2E1 BATF3 SUMO2 CHD3 VIM SUMO1 NFE2 SNRPN SACK1D NFIL3 HSP90AB1 HOXD12 PRRX1 NRF1 JUN ARF1 SUMO3 RBM48 ATF3 NFE2L2 UBC BACH2 MAFF PAX6
ARF3 GTF2A1L ATF7 JUNB MED31 NFE2L1 HSP90AA1 NFE2L3 DDIT3 CREBBP BACH1 PPP1CA HMMR HIF1A CREB5 DYNLL1 MAF MAFK

Gene list: MAFG
v-maf avian musculoaponeurotic fibrosarcoma oncogene homolog G. Globin gene expression is regulated through nuclear factor erythroid-2 (NFE2) elements located in enhancer-like locus control regions positioned many kb upstream of alpha- and beta-gene clusters (summarized by Blank et al., 1997 [PubMed 9166829]). NFE2 DNA-binding activity consists of a heterodimer containing a ubiquitous small Maf protein (MafF, MIM 604877; MafG; or MafK, MIM 600197) and the tissue-restricted protein p45 NFE2 (MIM 601490). Both subunits are members of the activator protein-1-like superfamily of basic leucine zipper (bZIP) proteins (see MIM 165160).[supplied by OMIM, Mar 2010] (NCBI Entrez Gene Database, 4097)
Link: http://www.ncbi.nlm.nih.gov/gene/4097
